protein homooligomerization
Sus scrofa, Gene Ontology annotations

The process of creating protein oligomers, compounds composed of a small number, usually between three and ten, of identical component monomers. Oligomers may be formed by the polymerization of a number of monomers or the depolymerization of a large protein polymer.

Identifier: GO:0051260
Synonyms: protein homooligomer assembly; protein homooligomer biosynthesis; protein homooligomer biosynthetic process; protein homooligomer formation
Parent terms: is a protein complex oligomerization
Child terms with annotated genes: protein homotetramerization (38); protein homotrimerization (13)
Aspect: biological process
Evidence codes: IBA biological aspect of ancestor; IEA electronic annotation; ISS sequence or structural similarity

Genes annotated directly (1):
- SPAST (spastin): involved in, IEA; ISS

Genes annotated directly: involved in, IEA (90):
- A0A287AC80
- A0A8W4F728
- ALAD (aminolevulinate dehydratase)
- AQP11 (aquaporin 11)
- BEND3 (BEN domain containing 3)
- BLM (BLM RecQ like helicase)
- C9 (complement C9)
- CALHM1 (calcium homeostasis modulator 1)
- CARD11 (caspase recruitment domain family member 11)
- CHMP2A (charged multivesicular body protein 2A)
- COMP (cartilage oligomeric matrix protein)
- DNM1 (dynamin 1)
- EHD4 (EH domain containing 4)
- FUS (FUS RNA binding protein)
- G3BP2 (G3BP stress granule assembly factor 2)
- GLRA3 (glycine receptor alpha 3)
- GSDMD (gasdermin D)
- I3LE07
- JMJD6 (jumonji domain containing 6, arginine demethylase and lysine hydroxylase)
- KCNA1 (potassium voltage-gated channel subfamily A member 1)
- KCNA10 (potassium voltage-gated channel subfamily A member 10)
- KCNA2 (potassium voltage-gated channel subfamily A member 2)
- KCNA3 (potassium voltage-gated channel subfamily A member 3)
- KCNA4 (potassium voltage-gated channel subfamily A member 4)
- KCNA5 (potassium voltage-gated channel subfamily A member 5)
- KCNA6 (potassium voltage-gated channel subfamily A member 6)
- KCNA7 (potassium voltage-gated channel subfamily A member 7)
- KCNB1 (potassium voltage-gated channel subfamily B member 1)
- KCNB2 (potassium voltage-gated channel subfamily B member 2)
- KCNC1 (potassium voltage-gated channel subfamily C member 1)
- KCNC2 (potassium voltage-gated channel subfamily C member 2)
- KCNC3 (potassium voltage-gated channel subfamily C member 3)
- KCNC4 (potassium voltage-gated channel subfamily C member 4)
- KCND1 (potassium voltage-gated channel subfamily D member 1)
- KCND2 (potassium voltage-gated channel subfamily D member 2)
- KCND3 (potassium voltage-gated channel subfamily D member 3)
- KCNF1 (potassium voltage-gated channel modifier subfamily F member 1)
- KCNG1 (potassium voltage-gated channel modifier subfamily G member 1)
- KCNG2 (potassium voltage-gated channel modifier subfamily G member 2)
- KCNG3 (potassium voltage-gated channel modifier subfamily G member 3)
- KCNG4 (potassium voltage-gated channel modifier subfamily G member 4)
- KCNRG (potassium channel regulator)
- KCNS1 (potassium voltage-gated channel modifier subfamily S member 1)
- KCNS2 (potassium voltage-gated channel modifier subfamily S member 2)
- KCNS3 (potassium voltage-gated channel modifier subfamily S member 3)
- KCNV1 (potassium voltage-gated channel modifier subfamily V member 1)
- KCNV2 (potassium voltage-gated channel modifier subfamily V member 2)
- KCTD1 (potassium channel tetramerization domain containing 1)
- KCTD10 (potassium channel tetramerization domain containing 10)
- KCTD11 (potassium channel tetramerization domain containing 11)
- KCTD12 (potassium channel tetramerization domain containing 12)
- KCTD13 (potassium channel tetramerization domain containing 13)
- KCTD15 (potassium channel tetramerization domain containing 15)
- KCTD16 (potassium channel tetramerization domain containing 16)
- KCTD17 (potassium channel tetramerization domain containing 17)
- KCTD18 (potassium channel tetramerization domain containing 18)
- KCTD19 (potassium channel tetramerization domain containing 19)
- KCTD2 (potassium channel tetramerization domain containing 2)
- KCTD21 (potassium channel tetramerization domain containing 21)
- KCTD3 (potassium channel tetramerization domain containing 3)
- KCTD4 (potassium channel tetramerization domain containing 4)
- KCTD5 (potassium channel tetramerization domain containing 5)
- KCTD6 (potassium channel tetramerization domain containing 6)
- KCTD7 (potassium channel tetramerization domain containing 7)
- KCTD8 (potassium channel tetramerization domain containing 8)
- KCTD9 (potassium channel tetramerization domain containing 9)
- LETM1 (leucine zipper and EF-hand containing transmembrane protein 1)
- MOSPD2 (motile sperm domain containing 2)
- NACC2 (NACC family member 2)
- NINJ1 (ninjurin 1)
- NLRP6 (NLR family pyrin domain containing 6)
- OTOL1 (otolin 1)
- PNPT1 (polyribonucleotide nucleotidyltransferase 1)
- POLQ (DNA polymerase theta)
- PRF1 (perforin 1)
- PRND (prion like protein doppel)
- PRNP (prion protein)
- PXDN (peroxidasin)
- RIPK2 (receptor interacting serine/threonine kinase 2)
- RNF135 (ring finger protein 135)
- RS1 (retinoschisin 1)
- SHKBP1 (SH3KBP1 binding protein 1)
- TIFA (TRAF interacting protein with forkhead associated domain)
- TMEM120A (transmembrane protein 120A)
- TMEM70 (transmembrane protein 70)
- TNFAIP1 (TNF alpha induced protein 1)
- TP53BP1 (tumor protein p53 binding protein 1)
- TRIM72 (tripartite motif containing 72)
- VSTM5 (V-set and transmembrane domain containing 5)
- ZBTB1 (zinc finger and BTB domain containing 1)

Genes annotated directly: involved in, IBA (4):
RNF112, ATL3, ATL2, ATL1

Further genes annotated to more specific terms (48):
ACACA, ACACB, ACOT13, ALDH1A3, ALDH9A1, ALOX5AP, APIP, APPL2, AQP2, AQP5, CDADC1, CLYBL, CRTC1, CRTC2, CRTC3, CTH, GBP5, GLS, GNMT, HCN1, HSD17B10, ICAM5, ITPR1, ITPR3, KCNJ2,
MBL1, ME1, MIF, MLKL, P2RX3, P2RX7, PKD2L1, RYR1, SAMHD1, SHMT2, SIGMAR1, SLC1A5, SOD2, STEAP4, SYCP1, THG1L, TK1, TRPA1, TRPM2, TRPM4, TRPM7, USP16, VASP
